MPT_INCREASED_MALIGNANT_TUMOR_INCIDENCE
Mus musculus, MSigDB 2026.2.Mm, tumour phenotype ontology

higher than normal incidence of locally invasive, destructive and metastatic tumors

Exact source: MP:0002018

Members (232):
A4gnt, Abcb4, Abraxas1, Abraxas2, Acot12, Acox1, Acp3, Actb, Ahr, Anxa7, Apc, Apex1, Arid4a, Asxl1, Atad5, Atm, Atp11c, Atp2a2, Atp2c1, Aurka, Aurkb, B3gnt6, Bap1, Bccip, Becn1,
Bhlha15, Bhmt, Bin3, Brca1, Brca2, Brip1, Btg3, Bub1, Bub1b, Cables1, Cbx7, Ccdc80, Ccndbp1, Cdkn1a, Cdkn1b, Cdkn2a, Cdkn2b, Cdkn2c, Cers2, Chuk, Cop1, Crebbp, Ctnnb1, Cul9, Cxcr6,
Cytip, Dcc, Dclre1a, Ddb2, Dgkd, Dkc1, Dna2, Dnai7, Dok1, Dok2, Dok3, E2f1, Eaf2, Eef1e1, Entpd5, Errfi1, Exo1, F3, Fah, Fancd2, Fasl, Fbxo4, Fdx1, Fdxr, Fen1,
Fhit, Flt3, Foxm1, Foxn1, Foxo3, Frmd3, Fshr, Fzr1, Gnai2, Gnmt, Gon4l, Gprc5a, Gpx7, Grm1, Gtf2ird1, Hat1, Hck, Hic1, Hmgn1, Hprt1, Hras, Htatip2, Ifng, Il10, Il12rb2,
Ing2, Iqgap2, Kmt2a, Kras, Krt18, Lats1, Lgals3, Lig1, Lig4, Lmo7, Lpo, Ltbp4, Ly6a, Lzts1, Mad1l1, Mad2l1, Mc4r, Mcm4, Mcm9, Mdm2, Men1, Met, Mif, Mir122, Mir146,
Mlh1, Mmp8, Msh2, Msh3, Msh6, Msmb, Muc2, Mus81, Mzf1, Nbn, Ncoa5, Ndrg2, Nf1, Nf2, Nfe2, Nkx2-9, Nr1h4, Nsmce2, Nudt1, Ogg1, Paqr3, Pcbp4, Pcsk2, Pinx1, Plk1,
Plk3, Pms2, Pold1, Pole, Polh, Ppard, Ppp2r1a, Prdm2, Prdx1, Prf1, Prkar1a, Prlr, Psmb9, Psme3, Ptch1, Pten, Ptprz1, Rad50, Ranbp2, Raph1, Rassf1, Rassf5, Rb1, Rbm38, Rcbtb2,
Recql4, Rint1, Rnf20, Rnf8, Robo1, S100a4, Sart1, Sav1, Scrib, Sfn, Sirt2, Slc29a3, Slc33a1, Smad3, Smarca4, Smarcb1, Smg1, Smurf2, Sod1, Sptbn1, Srpx, Ssbp2, Stag1, Stat1, Stk11,
Stk4, Suz12, Tcf7, Tes, Tff1, Tgfb1, Tgfbi, Thrb, Tiam1, Tlr2, Tnk1, Tom1l2, Tpx2, Trim24, Trim37, Trim62, Trp53, Trp53bp2, Trp63, Trp73, Tsc1, Tsc2, Tusc2, Txnip, Uaca,
Urah, Usp44, Vhl, Wif1, Wwox, Xpa, Xpc
